Transcription factor: RFX7 (regulatory factor X7)
Species: Homo sapiens
Database: ChEA3 tissue library, liver
Content: genes co-expressed with the factor in samples of this tissue

Co-expressed genes (300):
CNTRL RPL15P4 ARHGEF6 SPINK2 NRIP1 MTRNR2L10 RPL6P29 USP17L7 RP11-551G24.2 ZNF521 FLT3 IGLL1 AC010731.6 LTV1P1 RBBP8P1 RP11-525E9.1 CRYGD AC254944.1 POU4F3 RABGAP1 KMT2A MYB CBX5 BCL11A CCDC171
RP11-262D11.2 RPS3AP43 LATS1 SETD2 MGA CTD-2287O16.1 TOP2B CDK6 FGF16 SMARCC1 CEP97 KCNQ5 MTND5P15 RP11-615I2.3 SETP11 OR2L8 OR2D2 YLPM1 KAT6B SINHCAFP1 MTRNR2L8 NIPBL ICE2 MLLT10 VPREB1
ETV6 MTND2P5 ZFC3H1 CERKL SLC12A6 NPR3 CD34 DICER1 ATP8B4 MTRNR2L11 REST ZNF609 KDM3B HTR1F RP11-561N12.1 ALMS1 MYCBP2 MTAPP2 AP000662.9 MARF1 DOCK7 BEND4 OR2L3 DCAF16 SLF2
ERG RP11-325O24.5 MRPS31P2 SPEN TESPA1 BRIP1 TET2 USP37 ZMYM4 NSD1 NCOA3 RP11-777B9.1 ZZZ3 NIN PCM1 RP11-244H3.4 NF1 HNRNPA1 TCF12 CPAP QSER1 SNX6P1 BPTF AQR OR2L9P
RP11-34P1.2 ARID2 CYTL1 FAM13B AC018865.5 ZNF106 GS1-115G20.2 MPHOSPH9 ZNF280C PRSS57 ZBED6 GAPT VAV3 RP11-757O6.7 CBL RUNX1 GIT2 SENP1 RPS3A CTD-2576D5.2 RPL31 TP53BP1 VEZF1 NSD3 MSH6
SMC2 VPS13C ZNF680P1 WAC CDCA7 CKAP2 APC RNF169 CCP110 TCERG1 BCLAF1 PHF3 KANSL1 NUP153 ZNF184 ATXN7 RP11-271K11.5 TASOR TPR RP11-489M13.1 KB-1517D11.2 ATF7IP SCAF8 TNKS UBXN7
AFF1 CHD9 INTS2 SIN3A MBD5 POU2F1 TRIP12 RBM26 RP11-317B17.4 CASP2 SP1 MED13L PHIP ZNF207 ZNF407 PDS5B UTP20 TEX10 PHC1P1 CHEK1 ZNF292 NDE1 LARS1 RP11-62J1.3 MTR
USP49 LRRC37A4P GSK3B STARD9 MSH2 RP11-478B9.3 RAPGEF6 USP34 AKAP11 RPL7P17 FXR1 FER DDX6 ZFR MATR3 CEP192 FRYL KIAA0753 KDM5A CALN1 CENPCP1 MSI2 PDS5A HSPD1P10 ANAPC1
RP11-113C12.8 AC004893.10 CEP128 BICRAL WDR35 CEP135 TAS2R15P EP300 CEP68 SNURFL RP11-243J16.8 DPP8 RPGRIP1L BOD1L1 RPL19P21 ZNF621 TICRR RP11-655M14.4 CCDC14 TBC1D5 ANKRD36 PCNX4 PEAK1 IFNL4 BRWD3
IKZF2 EMSY PRR14L TBCK TAB2 PHC3 ZKSCAN8 RSF1 HACE1 XPO4 BUB1B LCOR CTDSPL2 CTC-432M15.3 BAZ1B ASH1L TGFBRAP1 RANBP2 VPS13B CCDC88A CDC73 STK32B NKAIN2 EYA3 NOL8
CNOT1 ZNHIT6 CLASP2 CLASP1 BRCA2 HSF5 HNRNPDP1 TTF2 KDM5B DDX18 MTRNR2L6 TFDP2 ANKRD36B RBM12 AP3B1 RLIM PRDM2 TRA2B ATRX RICTOR H2AC10P GOLGB1 GPATCH2L ANKRD36C LHX4
SLK CSNK2A2 KAT6A OGA REV3L ANKRD17 CCNT1 ERC1 KMT2C SF3B3 PRP4K RNF111 DOCK10 FUBP1 ADAM22 MTRNR2L1 CAPRIN1 SHPRH SPTLC2 DMTF1 RAG2 RP11-767L7.1 ZNF236 AFG2A PRMT1P1
